# GOBP_MAINTENANCE_OF_PRESYNAPTIC_ACTIVE_ZONE_STRUCTURE

Organism: Homo sapiens
Source: MSigDB 2026.2.Hs, GO biological process

maintenance of presynaptic active zone structure

Members (7):
- PCLO (piccolo presynaptic cytomatrix protein)
- RIMS2 (regulating synaptic membrane exocytosis 2)
- BSN (bassoon presynaptic cytomatrix protein)
- RIMS1 (regulating synaptic membrane exocytosis 1)
- RIMS3 (regulating synaptic membrane exocytosis 3)
- ERC2 (ELKS/RAB6-interacting/CAST family member 2)
- ERC1 (ELKS/RAB6-interacting/CAST family member 1)

Exact source: GO:0048790
